Phenotype: premature mitotic G2/M phase transition
Species: Schizosaccharomyces pombe
Database: PomBase single-locus phenotype annotations
Description: A cell cycle phenotype in which the G2/M transition of the mitotic cell cycle begins earlier than normal. The duration of G2 phase is thus shorter than normal. The mitotic G2/M transition is the point at which a cell commits to entering M phase, and begins when the kinase activity of M cyclin/CDK complex reaches a threshold high enough for the cell cycle to proceed.
Identifier: FYPO:0002516
Synonyms: advanced mitotic G2/M transition; mitotic cell cycle advance at G2/M transition; mitotic G2/M transition advance; mitotic G2/M transition advance during vegetative growth; premature cell cycle progression through mitotic G2/M phase transition; premature G2/M phase transition during mitotic cell cycle
Parent terms: is a abnormal mitotic G2/M phase transition; is a abnormal mitotic G2 phase progression; is a premature cell cycle phase transition

Genes whose perturbation gives this phenotype (8):
- cdc13 (G2/M B-type cyclin Cdc13): cdc13-HPM (amino_acid_mutation, Not assayed or wild type, microscopy) PMID:32084401
- cdc2 (cyclin-dependent protein kinase Cdk1/Cdc2): cdc2-RL (fusion_or_chimera, Ectopic, Other) PMID:23222840; cdc2-1w (amino_acid_mutation, Not assayed or wild type, microscopy) PMID:20974849
- fkh2 (DNA-binding forkhead transcription factor Fkh2): fkh2-S2E (amino_acid_mutation, Not assayed or wild type, microscopy) PMID:22451489
- hsp9 (lipid-binding protein Hsp9): hsp9delta (deletion, Western blot assay) PMID:22182414
- plo1 (Polo kinase Plo1): plo1-RL (fusion_or_chimera, Ectopic, Other) PMID:23222840
- pom1 (DYRK family cell polarity protein kinase Pom1): pom1delta (deletion, microscopy) PMID:20974849
- wee1 (protein kinase Wee1): wee1-50 (amino_acid_mutation, Not assayed or wild type, Particle size and count assay) PMID:1165770; wee1-50 (amino_acid_mutation, Not assayed or wild type, microscopy) PMID:20974849; wee1-50 (amino_acid_mutation, Not assayed or wild type, microscopy) PMID:24728197
- wis1 (mitogen-activated protein kinase kinase Wis1): wis1-DD (amino_acid_mutation, Not assayed or wild type, microscopy) PMID:20974849
